GO term: axial mesoderm development
Species: Mus musculus
Database: Gene Ontology annotations
Description: The process whose specific outcome is the progression of the axial mesoderm over time, from its formation to the mature structure. The axial mesoderm includes the prechordal mesoderm and the chordamesoderm. It gives rise to the prechordal plate and to the notochord.
Identifier: GO:0048318
Parent terms: is a mesoderm development
Child terms with annotated genes: axial mesoderm morphogenesis (5)
Aspect: biological process
Evidence codes: IGI genetic interaction; IMP mutant phenotype

Genes annotated directly (8):
- Nog (noggin): acts upstream of or within, IMP (results in development of axial skeleton) PMID:16712836
- Zic2 (zinc finger protein of the cerebellum 2): involved in, IGI with Zic3 PMID:17490632
- Zic3 (zinc finger protein of the cerebellum 3): involved in, IGI with Zic2 PMID:17490632
- Poglut1 (protein O-glucosyltransferase 1): acts upstream of or within, IMP (results in development of mesenchyme) PMID:15755804
- Epb41l5 (erythrocyte membrane protein band 4.1 like 5): acts upstream of or within, IMP (results in development of mesenchyme) PMID:15755804
- Foxh1 (forkhead box H1): acts upstream of or within, IMP PMID:11358869
- Axin1 (axin 1): acts upstream of or within, IMP PMID:9230313
- Rpl38 (ribosomal protein L38): acts upstream of or within, IMP PMID:21529712

Further genes annotated to more specific terms (3):
- Nodal (nodal growth differentiation factor)
- Tcf7l1 (transcription factor 7 like 1 (T cell specific, HMG box))
- Epha2 (Eph receptor A2)
